Brain - Cerebellum Male 70-79
Homo sapiens, Enrichr library GTEx Tissues V8 2023

Set type: genes expressed above or below average in a tissue or tissue sample
Resource: https://gtexportal.org/home/

Up-regulated or higher (100):
- GNG13 (G protein subunit gamma 13)
- RHBDL1 (rhomboid like 1)
- NKX6-3 (NK6 homeobox 3)
- TMEM132E (transmembrane protein 132E)
- CDH15 (cadherin 15)
- TMC2 (transmembrane channel like 2)
- CBLN1 (cerebellin 1 precursor)
- CCDC175 (coiled-coil domain containing 175)
- SRRM3 (serine/arginine repetitive matrix 3)
- COL13A1 (collagen type XIII alpha 1 chain)
- CKMT1B (creatine kinase, mitochondrial 1B)
- XKR7 (XK related 7)
- SKOR1 (SKI family transcriptional corepressor 1)
- IGLON5 (IgLON family member 5)
- TMEM178A (transmembrane protein 178A)
- PAGR1 (PAXIP1 associated glutamate rich protein 1)
- TMEM151B (transmembrane protein 151B)
- KCNK9 (potassium two pore domain channel subfamily K member 9)
- ALS2 (alsin Rho guanine nucleotide exchange factor ALS2)
- SLC6A7 (solute carrier family 6 member 7)
- MAP1LC3B2 (microtubule associated protein 1 light chain 3 beta 2)
- NBPF20 (NBPF member 20)
- TLX3 (T cell leukemia homeobox 3)
- MEGF11 (multiple EGF like domains 11)
- LHX1 (LIM homeobox 1)
- TRIM67 (tripartite motif containing 67)
- ZSCAN10 (zinc finger and SCAN domain containing 10)
- SLC22A31 (solute carrier family 22 member 31)
- SLC1A6 (solute carrier family 1 member 6)
- BRICD5 (BRICHOS domain containing 5)
- BARHL1 (BarH like homeobox 1)
- DISP2 (dispatched RND transporter family member 2)
- RGS11 (regulator of G protein signaling 11)
- KCNC1 (potassium voltage-gated channel subfamily C member 1)
- GRM4 (glutamate metabotropic receptor 4)
- STRC (stereocilin)
- CECR2 (CECR2 histone acetyl-lysine reader)
- UBAP1L (ubiquitin associated protein 1 like)
- CLK4 (CDC like kinase 4)
- FGF17 (fibroblast growth factor 17)
- CRTAM (cytotoxic and regulatory T cell molecule)
- MDGA1 (MAM domain containing glycosylphosphatidylinositol anchor 1)
- SHISA8 (shisa family member 8)
- PAX6 (paired box 6)
- KCNAB3 (potassium voltage-gated channel subfamily A regulatory beta subunit 3)
- TENM1 (teneurin transmembrane protein 1)
- NEUROD2 (neuronal differentiation 2)
- NPTX1 (neuronal pentraxin 1)
- OTX2 (orthodenticle homeobox 2)
- MMP24 (matrix metallopeptidase 24)
- EN2 (engrailed homeobox 2)
- CACNA1G (calcium voltage-gated channel subunit alpha1 G)
- CELSR3 (cadherin EGF LAG seven-pass G-type receptor 3)
- FLT3 (fms related receptor tyrosine kinase 3)
- VWC2 (von Willebrand factor C domain containing 2)
- CHD7 (chromodomain helicase DNA binding protein 7)
- ADAM11 (ADAM metallopeptidase domain 11)
- ZNF382 (zinc finger protein 382)
- TMEM266 (transmembrane protein 266)
- TFAP2E (transcription factor AP-2 epsilon)
- ST8SIA5 (ST8 alpha-N-acetyl-neuraminide alpha-2,8-sialyltransferase 5)
- ARHGEF33 (Rho guanine nucleotide exchange factor 33)
- MAST1 (microtubule associated serine/threonine kinase 1)
- ZFYVE28 (zinc finger FYVE-type containing 28)
- LGALS16 (galectin 16)
- TMEM145 (transmembrane protein 145)
- CARMIL3 (capping protein regulator and myosin 1 linker 3)
- BAHCC1 (BAH domain and coiled-coil containing 1)
- PRR35 (proline rich 35)
- KHDC3L (KH domain containing 3 like, subcortical maternal complex member)
- SBK1 (SH3 domain binding kinase 1)
- ZIC3 (Zic family zinc finger 3)
- RAB26 (RAB26, member RAS oncogene family)
- UNCX (UNC homeobox)
- PTH2 (parathyroid hormone 2)
- MCF2L (MCF.2 cell line derived transforming sequence like)
- PRSS51 (serine protease 51)
- ZIC2 (Zic family zinc finger 2)
- TNFRSF25 (TNF receptor superfamily member 25)
- ZIC5 (Zic family zinc finger 5)
- PPFIA4 (PPFI scaffold protein A4)
- GRIN2C (glutamate ionotropic receptor NMDA type subunit 2C)
- TRIM3 (tripartite motif containing 3)
- SRRM4 (serine/arginine repetitive matrix 4)
- SLC35F4 (solute carrier family 35 member F4)
- BARHL2 (BarH like homeobox 2)
- GABRD (gamma-aminobutyric acid type A receptor subunit delta)
- PRRT2 (proline rich transmembrane protein 2)
- CNPY1 (canopy FGF signaling regulator 1)
- SCRT2 (scratch family transcriptional repressor 2)
- CACNA1A (calcium voltage-gated channel subunit alpha1 A)
- VSX1 (visual system homeobox 1)
- PKD1 (polycystin 1, transient receptor potential channel interacting)
- TRIM9 (tripartite motif containing 9)
- PVALB (parvalbumin)
- MTCL1 (microtubule crosslinking factor 1)
- ABCG4 (ATP binding cassette subfamily G member 4)
- SCN2A (sodium voltage-gated channel alpha subunit 2)
- MYT1 (myelin transcription factor 1)
- FAM131C (family with sequence similarity 131 member C)
